Organism: Rattus norvegicus
Source: Gene Ontology annotations
Aspect: biological process
Evidence codes: ISO sequence orthology

Genes annotated directly (3):
- Nanog (Nanog homeobox): acts upstream of or within, ISO
- Pou5f1 (POU class 5 homeobox 1): acts upstream of or within, ISO
- Smad1 (SMAD family member 1): acts upstream of or within, ISO

Further genes annotated to more specific terms (8):
- Bmp4 (bone morphogenetic protein 4)
- Wnt3a (Wnt family member 3A)
- Six2 (SIX homeobox 2)
- Foxc2 (forkhead box C2)
- Pax2 (paired box 2)
- Nodal (nodal growth differentiation factor)
- Eya1 (EYA transcriptional coactivator and phosphatase 1)
- Hoxa11 (homeobox A11)

GO term: mesodermal cell fate commitment
The cell differentiation process that results in commitment of a cell to become part of the mesoderm.
Identifier: GO:0001710
Synonyms: mesoderm cell fate commitment
Parent terms: is a cell fate commitment involved in formation of primary germ layer; part of mesodermal cell differentiation
Child terms with annotated genes: mesodermal cell fate determination (1); mesodermal cell fate specification (5); axial mesodermal cell fate commitment (1); paraxial mesodermal cell fate commitment (2)
